Gene group: Torsins (TOR)
Species: Homo sapiens
Database: HGNC gene groups
Description: References: PMID:26592310.
Identifier: HGNC group 1831
Parent terms: subgroup of AAA ATPases (ATAD)

Members (5):
TOR3A TOR4A TOR1A TOR1B TOR2A
